# altered metastatic potential

Organism: Mus musculus (genes given as human orthologs)
Source: Harmonizome dataset MPO Gene-Phenotype Associations
Set type: phenotype
Association: gene-phenotype associations from phenotyping studies of knockout mice
Measurement: association by various assays depending on phenotype

altered likelihood of a tumor cell spreading from the site of the initial tumor formation and forming a secondary tumor at another site not directly connected with it (Mammalian Phenotype Ontology, MP_0000858)

Genes (51):
- ANXA1 (annexin A1)
- APC (APC regulator of Wnt signaling pathway)
- ATF2 (activating transcription factor 2)
- ATF3 (activating transcription factor 3)
- BRAF (B-Raf proto-oncogene, serine/threonine kinase)
- CCM2L (CCM2 like scaffold protein)
- CD226 (CD226 molecule)
- CDKN1A (cyclin dependent kinase inhibitor 1A)
- CDKN2A (cyclin dependent kinase inhibitor 2A)
- CST3 (cystatin C)
- CXCR2 (C-X-C motif chemokine receptor 2)
- CYBB (cytochrome b-245 beta chain)
- E2F1 (E2F transcription factor 1)
- EPHA2 (EPH receptor A2)
- FASLG (Fas ligand)
- FBLN5 (fibulin 5)
- FOS (Fos proto-oncogene, AP-1 transcription factor subunit)
- FUT7 (fucosyltransferase 7)
- HCST (hematopoietic cell signal transducer)
- HIC1 (HIC ZBTB transcriptional repressor 1)
- HMGN1 (high mobility group nucleosome binding domain 1)
- HTATIP2 (HIV-1 Tat interactive protein 2)
- ID1 (inhibitor of DNA binding 1)
- IFNG (interferon gamma)
- IFNGR1 (interferon gamma receptor 1)
- IL1A (interleukin 1 alpha)
- IL1B (interleukin 1 beta)
- IL5 (interleukin 5)
- IL5RA (interleukin 5 receptor subunit alpha)
- ITGAL (integrin subunit alpha L)
- JAM3 (junctional adhesion molecule 3)
- LEP (leptin)
- LEPR (leptin receptor)
- LYST (lysosomal trafficking regulator)
- MGAT5 (alpha-1,6-mannosylglycoprotein 6-beta-N-acetylglucosaminyltransferase)
- MMP9 (matrix metallopeptidase 9)
- MSMB (microseminoprotein beta)
- PLAU (plasminogen activator, urokinase)
- PLD1 (phospholipase D1)
- PTEN (phosphatase and tensin homolog)
- RB1 (RB transcriptional corepressor 1)
- RNF19B (ring finger protein 19B)
- SELL (selectin L)
- SMAD3 (SMAD family member 3)
- STAB2 (stabilin 2)
- STAT6 (signal transducer and activator of transcription 6)
- TNFRSF10A (TNF receptor superfamily member 10a)
- TOM1L2 (target of myb1 like 2 membrane trafficking protein)
- TP53 (tumor protein p53)
- TPX2 (TPX2 microtubule nucleation factor)
- VEGFD (vascular endothelial growth factor D)

Link: http://www.informatics.jax.org/searches/Phat.cgi?id=MP:0000858
